Organism: Homo sapiens
Source: Harmonizome dataset GO Biological Process Annotations 2015
Set type: biological process

Genes (39):
MBD4 NEIL1 MRE11 APEX2 TP53 PCNA CCNO DNA2 UNG WRN POLD3 POLB TDG RPA1 RPA3 MPG XRCC1 POLQ POLD1 LIG1 NTHL1 FEN1 HUWE1 APEX1 USP47
RPA2 LIG3 PARP1 ERCC6 NEIL2 POLD2 PARP2 OGG1 PRMT6 SMUG1 NEIL3 POLD4 MUTYH HMGA2

Set: base-excision repair
In base excision repair, an altered base is removed by a DNA glycosylase enzyme, followed by excision of the resulting sugar phosphate. The small gap left in the DNA helix is filled in by the sequential action of DNA polymerase and DNA ligase. (Gene Ontology, GO_0006284)
Link: http://amigo.geneontology.org/amigo/term/GO:0006284
